Organism: Homo sapiens
Source: Harmonizome dataset HMDB Metabolites of Enzymes
Set type: metabolite
Association: protein-metabolite associations by manual literature curation
Measurement: association by literature curation

Genes (34):
LPL, LIPC, MTTP, PLB1, CPT1A, CPT2, MOGAT3, LIPA, P4HB, APOA5, LIPG, PNLIP, PNPLA3, APOE, CPT1B, DGAT1, PNLIPRP2, PNLIPRP1, MOGAT1, SLC27A1, APOC3, PNPLA4, APOA4, LIPE, APOB,
CES1, LIPF, APOA1, MOGAT2, CETP, MGLL, DGAT2, CEL, CD36

Gene list: TG(14:1(9Z)/20:3n6/22:4(7Z,10Z,13Z,16Z))
Link: http://www.hmdb.ca/metabolites/HMDB48152
